Organism: Bos taurus
Source: Gene Ontology annotations
Aspect: molecular function
Evidence codes: IBA biological aspect of ancestor; IEA electronic annotation; ISS sequence or structural similarity

Genes annotated directly (13):
- ALKBH8: enables, ISS; IBA
- CTU1 (cytosolic thiouridylase subunit 1): enables, IEA; ISS; IBA
- CTU1B (cytosolic thiouridylase subunit 1B): enables, IEA; IBA
- EIF2S3 (eukaryotic translation initiation factor 2 subunit gamma): contributes to, IBA | enables, IEA
- GTPBP1 (GTP binding protein 1): enables, ISS; IEA
- HSD17B10 (hydroxysteroid 17-beta dehydrogenase 10): enables, IEA; ISS
- MRPS27 (mitochondrial ribosomal protein S27): enables, IEA; ISS
- PTCD1 (pentatricopeptide repeat domain 1): enables, IBA; IEA
- SEPSECS: enables, IBA; IEA
- TRMT10A: enables, ISS; IBA
- TRMT10C: enables, ISS; IBA; IEA
- TYW5 (tRNA-yW synthesizing protein 5): enables, IBA; IEA
- WDR6 (WD repeat domain 6): enables, ISS

Genes annotated directly: enables, IEA (26):
AIMP1, ALKBH1, CARS1, CTU2, DUS2, EARS2, EEFSEC, EIF2A, EIF5B, FARS2, FARSA, GTSF1, IARS1, IARS2, IGHMBP2, LOC132344468, METTL1, MTRFR, RPUSD4, TERT, TRMT1, TRNT1, XPO5, XPOT, YARS1,
YARS2

Genes annotated directly: enables, IBA (8):
TRMT10B, DALRD3, YRDC, SLFN11, SARS2, SARS1, TRMT9B, TRNAU1AP

GO term: tRNA binding
Binding to a transfer RNA.
Identifier: GO:0000049
Parent terms: is a RNA binding
Child terms with annotated genes: methionyl-initiator methionine tRNA binding (1)
